H3-5 (Homo sapiens): relations recorded in curated interaction databases

H3-5 interacts with ABCE1 (BioGRID) [PMID 25659154]; ANLN (BioGRID) [PMID 31586073]; ASXL2 (BioGRID) [PMID 17925393]; AURKB (BioGRID) [PMID 31586073]; BAG6 (IntAct) [PMID 32814053]; CAMK2A (IntAct/BioGRID) [PMID 31980649]; CASP6 (IntAct) [PMID 32814053]; CCDC8 (BioGRID) [PMID 31343991]; CCK (IntAct) [PMID 32814053]; CDK8 (BioGRID) [PMID 26496610]; CEP170P1 (BioGRID) [PMID 26496610]; CHD4 (BioGRID) [PMID 32744500]; CHMP4B (BioGRID) [PMID 31586073]; CHMP4C (BioGRID) [PMID 31586073]; CIC (BioGRID) [PMID 29844126]; CIT (BioGRID) [PMID 31586073]; COL26A1 (IntAct) [PMID 32814053]; CUL7 (BioGRID) [PMID 31343991]; CUL9 (BioGRID) [PMID 31343991]; DAXX (IntAct/BioGRID) [PMID 32296183]; DNAJB6 (IntAct) [PMID 32814053]; DNAJC11 (BioGRID) [PMID 26496610]; DNAJC9 (IntAct/BioGRID) [PMID 32296183]; DPF3 (BioGRID) [PMID 27402533]; DR1 (IntAct) [PMID 32814053].
H3-5 interacts with ECT2 (BioGRID) [PMID 31586073]; ELK4 (IntAct/BioGRID) [PMID 31980649]; EZH2 (BioGRID) [PMID 36517590]; FAN1 (BioGRID) [PMID 26496610]; FBLIM1 (IntAct/BioGRID) [PMID 32296183]; FBXW8 (BioGRID) [PMID 31343991]; GRN (IntAct) [PMID 32814053]; GTF3C3 (IntAct) [PMID 32814053]; HERC2 (BioGRID) [PMID 29511261]; HMOX2 (IntAct) [PMID 32814053]; HTT (IntAct) [PMID 32814053]; ICAM5 (IntAct) [PMID 32814053]; KAT6A (BioGRID) [PMID 17925393]; KDM1A (IntAct/BioGRID) [PMID 23455924]; KDM4B (IntAct/BioGRID) [PMID 23455924]; KIF11 (BioGRID) [PMID 26496610]; KIF14 (BioGRID) [PMID 31586073]; KIF1B (IntAct) [PMID 32814053]; KIF20A (BioGRID) [PMID 31586073]; KIF23 (BioGRID) [PMID 31586073]; KLF11 (IntAct) [PMID 32814053]; KPNA5 (IntAct) [PMID 22810585]; LAMP2 (IntAct) [PMID 32814053]; LSAMP (IntAct) [PMID 32814053]; MCM5 (BioGRID) [PMID 25963833].
H3-5 interacts with METTL3 (IntAct/BioGRID) [PMID 29507755]; MST1R (IntAct/BioGRID) [PMID 35384245]; MYLK2 (IntAct/BioGRID) [PMID 31980649]; NASP (IntAct/BioGRID) [PMID 25416956, 31515488, 32296183]; NSD3 (IntAct/BioGRID) [PMID 23455924]; OBSL1 (BioGRID) [PMID 31343991]; OVOL2 (BioGRID) [PMID 35896951]; PHF8 (BioGRID) [PMID 26496610]; PHKG2 (BioGRID) [PMID 26496610]; PRC1 (BioGRID) [PMID 31586073]; PRMT5 (IntAct/BioGRID) [PMID 23455924]; PRMT6 (IntAct/BioGRID) [PMID 23455924]; PRMT7 (IntAct/BioGRID) [PMID 23455924]; RALBP1 (IntAct/BioGRID) [PMID 31980649]; RAN (IntAct) [PMID 32814053]; RNF11 (IntAct) [PMID 32814053]; RPL10 (BioGRID) [PMID 26496610]; RPS6KA3 (IntAct/BioGRID) [PMID 31980649]; RYBP (IntAct) [PMID 34316702]; SETMAR (IntAct/BioGRID) [PMID 23455924]; SH3GLB1 (IntAct) [PMID 32814053]; SMYD1 (IntAct/BioGRID) [PMID 23455924]; SMYD3 (IntAct/BioGRID) [PMID 23455924]; SNAI1 (BioGRID) [PMID 29331416]; SPDL1 (BioGRID) [PMID 30258100].
H3-5 interacts with SUV39H1 (IntAct/BioGRID) [PMID 23455924]; TRIM4 (BioGRID) [PMID 35843886]; TRIM67 (BioGRID) [PMID 36215168]; UBE2O (BioGRID) [PMID 36273042]; WFS1 (IntAct) [PMID 32814053]; WTAP (IntAct/BioGRID) [PMID 29507755].